Gene set: PMC2106361__F1
Species: Homo sapiens
Database: Harmonizome dataset PFOCR Pathway Figure Associations 2024
Description: Current model of the Fanconi anemia pathway (Pathway Figure Optical Character Recognition, )
Study: PMC2106361
Link: https://pfocr.wikipathways.org/figures/PMC2106361__F1.html
Set type: pathway
Association: protein-pathway associations extracted from figures in published literature
Measurement: association by literature curation

Genes (16):
FANCF FAAP100 ATR FANCM FANCC BRCA1 FANCA RAD18 PCNA FANCE FANCD2 BLM FANCB FANCG FAAP24 FANCL
